# protein-macromolecule adaptor activity

Organism: Bos taurus
Source: Gene Ontology annotations
Aspect: molecular function
Further genes annotated only to more specific terms: 432
Evidence codes: IBA biological aspect of ancestor; IDA direct assay; IEA electronic annotation; ISS sequence or structural similarity

An adaptor activity that brings together two or more macromolecules in contact, permitting those molecules to function in a coordinated way. The adaptor can bring together two proteins, or a protein and another macromolecule such as a lipid or a nucleic acid.

Genes annotated directly (7):
- COX7A2L (cytochrome c oxidase subunit 7A2 like): enables, ISS (has input respiratory chain complex IV; has input respiratory chain complex III; part of mitochondrial respirasome assembly); IBA
- ELOF1 (elongation factor 1): enables, ISS; IEA
- GORAB (golgin, RAB6 interacting): enables, ISS; IEA
- HCST (hematopoietic cell signal transducer): enables, IEA; IBA
- SRRT (serrate, RNA effector molecule): enables, IEA; IBA
- STRIP1 (striatin interacting protein 1): enables, ISS; IBA
- STRN3 (striatin 3): enables, IDA PMID:33633399; IBA; IEA

Genes annotated directly: enables, IBA (65):
A0A3Q1LGX7 A0A3Q1MMZ5 ARPC5 ARPC5L BAIAP2 BAIAP2L1 BAIAP2L2 BECN1 BECN2 CEP55 CNKSR2 COMMD1 COX7A1 COX7A2 EHD1 ELOC EPC2 EPS15L1 FGA FGG GID8 GRB14 GRB7 HSH2D ILK
INTS6L LIN7A LIN7B LIN7C LOC132343906 LOC132346172 MNMIP1 NIPSNAP3A NOSTRIN ORC4 OSTC PATL1 PDZD11 PEX3 PEX5 PFDN2 PHAX PLS1 PLS3 RANBP10 RANBP9 REPS1 SH2D4A SH2D7 SH3BGRL2
SH3GL1 SH3GLB1 SH3GLB2 SNX17 SNX27 SORBS3 SPOCD1 STRIP2 STRN TCAP TCHH THOC5 TMED8 VBP1 VPS11

Genes annotated directly: enables, IEA (92):
- TRIM6 (tripartite motif containing 6)
- RANBP2 (RAN binding protein 2)
- TRAF3IP3 (TRAF3 interacting protein 3)
- KGD4 (alpha-ketoglutarate dehydrogenase subunit 4)
- TTC1 (tetratricopeptide repeat domain 1)
- DGCR8 (DGCR8 microprocessor complex subunit)
- TULP3 (TUB like protein 3)
- TASOR2 (transcription activation suppressor family member 2)
- SNAPIN (SNAP associated protein)
- NEFL (neurofilament light chain)
- PAK4 (p21 (RAC1) activated kinase 4)
- KANK1 (KN motif and ankyrin repeat domains 1)
- MIS18A (MIS18 kinetochore protein A)
- PPTC7 (protein phosphatase targeting COQ7)
- NMD3 (NMD3 ribosome export adaptor)
- PPP1R21 (protein phosphatase 1 regulatory subunit 21)
- GPHN (gephyrin)
- BAG3 (BAG cochaperone 3)
- ERLEC1 (endoplasmic reticulum lectin 1)
- FADD (Fas associated via death domain)
- REV1 (REV1 DNA directed polymerase)
- TCOF1 (treacle ribosome biogenesis factor 1)
- FREY1 (Frey regulator of sperm-oocyte fusion 1)
- BRCA2 (BRCA2 DNA repair associated)
- CRK (CRK proto-oncogene, adaptor protein)
- FBXW7 (F-box and WD repeat domain containing 7)
- CSTPP1 (centriolar satellite-associated tubulin polyglutamylase complex regulator 1)
- NIPSNAP1 (nipsnap homolog 1)
- FSCN2 (fascin actin-bundling protein 2, retinal)
- SUFU (SUFU negative regulator of hedgehog signaling)
- TIMM29 (translocase of inner mitochondrial membrane 29)
- ECSIT (ECSIT signaling integrator)
- STXBP2 (syntaxin binding protein 2)
- FSCN1 (fascin actin-bundling protein 1)
- TRADD (TNFRSF1A associated via death domain)
- ARRB2 (arrestin beta 2)
- INSC (INSC spindle orientation adaptor protein)
- CACHD1 (cache domain containing 1)
- TAX1BP1 (Tax1 binding protein 1)
- RBM33 (RNA binding motif protein 33)
- CPT1A (carnitine palmitoyltransferase 1A)
- RAPSN (receptor associated protein of the synapse)
- CNTLN (centlein)
- RAD50 (RAD50 double strand break repair protein)
- AMFR (autocrine motility factor receptor)
- ARF6 (ADP ribosylation factor 6)
- GATAD2A (GATA zinc finger domain containing 2A)
- FSCN3 (fascin actin-bundling protein 3)
- PYCARD (PYD and CARD domain containing)
- FRMD4A (FERM domain containing 4A)
- TASOR (transcription activation suppressor)
- PPP4R2 (protein phosphatase 4 regulatory subunit 2)
- APH1B (aph-1 homolog B, gamma-secretase subunit)
- BCL3 (BCL3 transcription coactivator)
- STRN4 (striatin 4)
- TRAF6 (TNF receptor associated factor 6)
- TPGS1 (tubulin polyglutamylase complex subunit 1)
- MYO1F (myosin IF)
- CAV2 (caveolin 2)
- HCFC1 (host cell factor C1)
- IRS2 (insulin receptor substrate 2)
- TIRAP (TIR domain containing adaptor protein)
- ICE1 (interactor of little elongation complex ELL subunit 1)
- DYNC1LI1 (dynein cytoplasmic 1 light intermediate chain 1)
- MLST8 (MTOR associated protein, LST8 homolog)
- MAD2L2 (mitotic arrest deficient 2 like 2)
- PRPF31 (pre-mRNA processing factor 31)
- WARS1 (tryptophanyl-tRNA synthetase 1)
- XK (X-linked Kx blood group antigen, Kell and VPS13A binding protein)
- DDX20 (DEAD-box helicase 20)
- ZC3H18 (zinc finger CCCH-type containing 18)
- INTS4 (integrator complex subunit 4)
- GRB10 (growth factor receptor bound protein 10)
- CSNK2B (casein kinase 2 beta)
- AIMP2 (aminoacyl tRNA synthetase complex interacting multifunctional protein 2)
- TRIM32 (tripartite motif containing 32)
- MLPH (melanophilin)
- IRGQ (immunity related GTPase Q)
- MCUR1 (mitochondrial calcium uniporter regulator 1)
- DVL2 (dishevelled segment polarity protein 2)
- CD247 (CD247 molecule)
- TRAF2 (TNF receptor associated factor 2)
- UBL7 (ubiquitin like 7)
- AXIN1 (axin 1)
- FKBP5 (FKBP prolyl isomerase 5)
- NOLC1 (nucleolar and coiled-body phosphoprotein 1)
- ATP1B3 (ATPase Na+/K+ transporting subunit beta 3)
- GRB2 (growth factor receptor bound protein 2)
- PCM1 (pericentriolar material 1)
- GMEB1 (glucocorticoid modulatory element binding protein 1)
- TRIM17 (tripartite motif containing 17)
- SLC35D3 (solute carrier family 35 member D3)

Genes annotated directly: enables, IBA; IEA (10):
APH1A, CCDC134, CHPF, CHPF2, CNKSR1, EHD4, INTS6, NUFIP1, RPTOR, TMEM81

Genes annotated directly: enables, IEA; ISS (4):
- STEEP1 (STING1 ER exit protein 1)
- SIKE1 (suppressor of IKBKE 1)
- FAM120A (family with sequence similarity 120 member A)
- CD3E (CD3 epsilon subunit of T-cell receptor complex)

Genes annotated directly: enables, ISS (8):
- AKIRIN2 (akirin 2)
- BBS4 (Bardet-Biedl syndrome 4)
- FAF2 (Fas associated factor family member 2)
- HSPA8 (heat shock protein family A (Hsp70) member 8)
- PRPF6 (pre-mRNA processing factor 6)
- RHOU (ras homolog family member U)
- SMDT1 (single-pass membrane protein with aspartate rich tail 1)
- TRIM11 (tripartite motif containing 11)

Identifier: GO:0030674
Synonyms: protein binding, bridging
Parent terms: is a molecular adaptor activity
Child terms with annotated genes: guanyl-nucleotide exchange factor adaptor activity (1); soluble NSF attachment protein activity (3); SNAP receptor activity (33); cytoskeletal adaptor activity (14); signaling adaptor activity (75); protein-membrane adaptor activity (44); ubiquitin-like protein reader activity (13); cargo adaptor activity (19); chromatin-protein adaptor activity (80); kinetochore adaptor activity (1); protein-RNA adaptor activity (27); molecular condensate scaffold activity (35); enzyme-substrate adaptor activity (120); autophagy cargo adaptor activity (3)
